# MP_ABNORMAL_NUCLEOTIDE_METABOLISM

Organism: Mus musculus
Source: MSigDB 2026.2.Mm, Mammalian Phenotype Ontology

any anomaly in the chemical reactions and pathways involving a nucleotide, including metabolic, catabolic and biosynthetic processes

Members (24):
Mthfd1 Ndufa1 Vps54 Slc12a8 Taldo1 Csl Ampd3 Apoe Upp1 Acsl6 Nqo1 Tymp Ak1 Tpmt Adk Lep Otc Nt5c1a Lepr Polg P2rx2 Ada Ampd1 Pabpn1

Exact source: MP:0003806
